caudal peduncle
Danio rerio, Alliance of Genome Resources curated wild-type expression

Portion of the fish's body that is posterior to the vent and anterior to the caudal fin.

Identifier: ZFA:0000178
Parent terms: is a anatomical entity; is a organism subdivision; part of post-vent region
Aspect: zebrafish anatomy

Genes expressed here (1):
- auts2a (activator of transcription and developmental regulator AUTS2 a): (Pharyngula:Prim-5, RNA in situ) PMID:23349641
